# Bmal1 (basic helix-loop-helix ARNT like 1)

Organism: Mus musculus
Source: TransmiR v3, ChIP-seq

Level 1: binding at a predicted promoter (98):
mmu-mir-101c, mmu-mir-106b, mmu-mir-1191b, mmu-mir-12180, mmu-mir-12181, mmu-mir-12185, mmu-mir-12186, mmu-mir-12188, mmu-mir-12192, mmu-mir-12193, mmu-mir-12194, mmu-mir-12196, mmu-mir-12197, mmu-mir-1231, mmu-mir-138-2, mmu-mir-146b, mmu-mir-1843a, mmu-mir-185, mmu-mir-1893, mmu-mir-1900, mmu-mir-1901, mmu-mir-1931, mmu-mir-1932, mmu-mir-1933, mmu-mir-1942,
mmu-mir-1946b, mmu-mir-196a-1, mmu-mir-1970b, mmu-mir-1970c, mmu-mir-203b, mmu-mir-211, mmu-mir-21c, mmu-mir-23b, mmu-mir-24-1, mmu-mir-25, mmu-mir-27b, mmu-mir-28a, mmu-mir-29b-2, mmu-mir-29c, mmu-mir-3057, mmu-mir-3073b, mmu-mir-3083b, mmu-mir-3084-2, mmu-mir-3089, mmu-mir-3108, mmu-mir-3473d, mmu-mir-3473e, mmu-mir-350, mmu-mir-3968, mmu-mir-5113,
mmu-mir-5135, mmu-mir-5136, mmu-mir-5620, mmu-mir-5627, mmu-mir-6236, mmu-mir-6347, mmu-mir-6369, mmu-mir-6372, mmu-mir-6374, mmu-mir-6392, mmu-mir-6397, mmu-mir-6899, mmu-mir-6918, mmu-mir-6947, mmu-mir-6970, mmu-mir-6971, mmu-mir-6982, mmu-mir-6988, mmu-mir-7001, mmu-mir-7012, mmu-mir-7019, mmu-mir-702, mmu-mir-7021, mmu-mir-7048, mmu-mir-7052,
mmu-mir-7060, mmu-mir-7072, mmu-mir-7074, mmu-mir-7085, mmu-mir-7087, mmu-mir-7212, mmu-mir-7220, mmu-mir-7240, mmu-mir-760, mmu-mir-763, mmu-mir-7650, mmu-mir-7658, mmu-mir-7664, mmu-mir-7671, mmu-mir-802, mmu-mir-8091, mmu-mir-8099-1, mmu-mir-8102, mmu-mir-8112, mmu-mir-8114, mmu-mir-8115, mmu-mir-8120, mmu-mir-93

Level 2: binding at a promoter supported by high-throughput data (165):
mmu-let-7a-1, mmu-let-7d, mmu-let-7f-1, mmu-let-7i, mmu-mir-101a, mmu-mir-101b, mmu-mir-103-1, mmu-mir-107, mmu-mir-1190, mmu-mir-1191a, mmu-mir-1192, mmu-mir-1249, mmu-mir-1291, mmu-mir-139, mmu-mir-148a, mmu-mir-15a, mmu-mir-16-1, mmu-mir-17, mmu-mir-186, mmu-mir-1894, mmu-mir-18a, mmu-mir-1903, mmu-mir-1927, mmu-mir-1936, mmu-mir-1938,
mmu-mir-193a, mmu-mir-1947, mmu-mir-1948, mmu-mir-1949, mmu-mir-1967, mmu-mir-19a, mmu-mir-19b-1, mmu-mir-203, mmu-mir-20a, mmu-mir-210, mmu-mir-22, mmu-mir-2861, mmu-mir-301a, mmu-mir-3069, mmu-mir-3077, mmu-mir-3082, mmu-mir-3084-1, mmu-mir-3091, mmu-mir-3094, mmu-mir-30a, mmu-mir-30c-1, mmu-mir-30c-2, mmu-mir-30d, mmu-mir-30e, mmu-mir-3112,
mmu-mir-320, mmu-mir-324, mmu-mir-33, mmu-mir-339, mmu-mir-340, mmu-mir-343, mmu-mir-345, mmu-mir-3473g, mmu-mir-3535, mmu-mir-3569, mmu-mir-375, mmu-mir-3960, mmu-mir-491, mmu-mir-5046, mmu-mir-5098, mmu-mir-5100, mmu-mir-5106, mmu-mir-5121, mmu-mir-5124a, mmu-mir-5125, mmu-mir-5128, mmu-mir-5616, mmu-mir-5618, mmu-mir-5619, mmu-mir-6371,
mmu-mir-6391, mmu-mir-6407, mmu-mir-6539, mmu-mir-6541, mmu-mir-664, mmu-mir-6769b, mmu-mir-686, mmu-mir-687, mmu-mir-6897, mmu-mir-6904, mmu-mir-6908, mmu-mir-6909, mmu-mir-6910, mmu-mir-6911, mmu-mir-6912, mmu-mir-6913, mmu-mir-6916, mmu-mir-692-1, mmu-mir-6920, mmu-mir-6921, mmu-mir-6922, mmu-mir-6930, mmu-mir-6931, mmu-mir-6934, mmu-mir-6937,
mmu-mir-6940, mmu-mir-6951, mmu-mir-6953, mmu-mir-6956, mmu-mir-6958, mmu-mir-6962, mmu-mir-6967-1, mmu-mir-6967-2, mmu-mir-6968, mmu-mir-6972, mmu-mir-6975, mmu-mir-6977, mmu-mir-6978, mmu-mir-6979, mmu-mir-6990, mmu-mir-7009, mmu-mir-7016, mmu-mir-7024, mmu-mir-7026, mmu-mir-7031, mmu-mir-7032, mmu-mir-7034, mmu-mir-7038, mmu-mir-704, mmu-mir-7041,
mmu-mir-7042, mmu-mir-7054, mmu-mir-7059, mmu-mir-7063, mmu-mir-7065, mmu-mir-7068, mmu-mir-7069, mmu-mir-707, mmu-mir-7071, mmu-mir-7082, mmu-mir-7088, mmu-mir-7089, mmu-mir-7092, mmu-mir-7115, mmu-mir-7116, mmu-mir-7117, mmu-mir-7118, mmu-mir-719, mmu-mir-7219, mmu-mir-7238, mmu-mir-744, mmu-mir-7651, mmu-mir-7652, mmu-mir-7653, mmu-mir-7655,
mmu-mir-7663, mmu-mir-7669, mmu-mir-7675, mmu-mir-7677, mmu-mir-7678, mmu-mir-7687, mmu-mir-7a-1, mmu-mir-8093, mmu-mir-8094, mmu-mir-8098, mmu-mir-8104, mmu-mir-8106, mmu-mir-8107, mmu-mir-877, mmu-mir-92a-1
